Organism: Saccharomyces cerevisiae S288C
Source: Alliance of Genome Resources disease annotations
Evidence codes: IEA electronic annotation

Associated genes (1):
- RDI1 (Rdi1p): implicated via orthology, IEA based on ARHGDIA (Hsa)

Disease: nephrotic syndrome type 8
A familial nephrotic syndrome characterized by neonatal or early childhood onset steroid resistant renal disease that has material basis in homozygous or compound heterozygous mutation in the ARHGDIA gene on chromosome 17q25.
Identifier: DOID:0080389
Synonyms: ARHGDIA-RELATED CONDITION; NPHS8
Parent terms: is a autosomal recessive disease; is a familial nephrotic syndrome
